Organism: Bos taurus
Source: Gene Ontology annotations
Aspect: biological process
Evidence codes: ISS sequence or structural similarity

Genes annotated directly (1):
- FYN (FYN proto-oncogene, Src family tyrosine kinase): involved in, ISS

GO term: peptidyl-tyrosine phosphorylation
The phosphorylation of peptidyl-tyrosine to form peptidyl-O4'-phospho-L-tyrosine.
Identifier: GO:0018108
Parent terms: is a protein phosphorylation
